Organism: Homo sapiens
Source: Harmonizome dataset CTD Gene-Disease Associations
Set type: disease
Association: gene-disease associations by manual literature curation
Measurement: association by literature curation

Genes (507):
GNAI2 CASP3 TNF MAPK1 KCNH2 FOS MAPK3 SLC22A2 IL6 BCL2 BAX CYP3A4 CAT ABCB1 IL1B FAS CYP2D6 RELA VEGFA SLC22A3 NPPA REN CXCL8 CASP9 NOS2
IL10 PRL IFNG CYP1A2 HMOX1 PTGS2 EGR1 BDNF SLC22A1 CYP2C9 CASP8 AKT1 AGT BCL2L1 GSTP1 JUN TP53 NFKB1 MMP9 SOD2 ADRB1 TGFB1 NPPB FASLG SERPINE1
NOS3 EGFR NPY ADRB2 NUPR1 EDN1 PARP1 DDIT3 CCL2 CRH STAT3 MAPK14 IL2 DRD1 ICAM1 TH BNIP3 CYP1A1 IL4 SOD1 CCND1 IL12B GFAP MAPK8 MPO
POMC CYCS CYP2C19 DRD2 NFKBIA IL1A RYR2 NR3C1 EIF2AK3 ALDH1A1 CREB1 INS VCAM1 ABCG2 TAC1 TNFSF10 ASAH1 CALCA TNFRSF1A AVP CDKN1A NR1I2 CASP7 ATP2A2 GABRA1
HTR1A CYP2E1 ASNS COL1A1 CFLAR DUSP1 ABCC2 GAL HSPB1 MMP2 FOSB ACHE WIPI1 NGF MAP2K1 IL12A HPCA INHBE IL18 ABCC3 GJA1 PRKCE HSPA5 PRKCD CASP1
MYC ODC1 ABCC1 ABCC4 BCL2L11 NR4A1 APP CTNNB1 MAOA EIF4EBP1 SLC2A3 ARRB2 JUNB EGR2 CTSB CDKN1B DEPP1 IGF1 ACTB ATF3 UCHL1 CTSD MCL1 GAP43 PENK
XIAP TNFRSF10B HOMER1 APAF1 GSTM1 F2 GSK3B GH1 CREM KLF4 CCND3 TIMP1 LSS PPP1R15A CYP1B1 BIRC5 CCL3 BAK1 SELL FSHB CACNA1C NR1I3 GADD45A CNR1 HSPA8
CASP12 FN1 ARC HMGCS1 APOE ATM UGT1A1 CES2 GPX1 SQSTM1 HSP90AA1 PLA2G4A STAR PRKCB GSR HSPA1A ADRA1B RAC1 ITGA2 FKBP1B SLC22A5 SPP1 MAP2K2 HSPD1 KDR
S100A4 IRS1 BID PTGS1 GAD1 BECN1 ALB PRKCA CHEK2 CRP MSMO1 CYP2B6 GABRG2 CDK2 ST13 GRIN2A CCN2 ABCB11 MMP13 F3 PTEN PLAT OXT METRN E2F1
GATA4 HPN GNAS HCN4 CTSL BTG2 MAPT VIM CLU GAST FGF2 CHRNB2 PRDX2 ADORA1 CEBPB NR0B2 CDK1 TIMP2 NTF3 BDKRB2 PHYH CYP2A6 RPS6KB1 FNDC4 GRM1
ANGPT2 ALDH2 CALR CXCL1 LEP RGS2 PLAU CHRNA4 CASP6 CDH1 STMN1 POR CAMK2A HTR2C CXCL10 SERPINA3 GABRB1 DFFA MYH7 MAPK9 DHCR24 LDLR CYP3A5 ATP1A1 PPARA
IGFBP2 ANXA1 TNNI3 NEFH COL3A1 ADORA2A GCG LIF ERP29 SLC2A1 IL1RN OPRM1 CSF2 MMP1 CFTR NOX4 CITED2 DNAJB9 GAPDH SULT1A1 H2AX G6PD TRH GABRA4 TLR4
CXCR4 ADCY5 NFE2L2 MEF2C GRIN2B LCN2 PCNA FGFR1 PPP3CA BCHE CD40LG TFRC TAGLN ID2 RBL2 PER1 KCNE1 SREBF1 HIF1A PIR CAV1 CD14 EIF5 CHAT FDFT1
CYP2C8 RYR3 IGF1R E2F3 UBC SCN5A TJP1 S100A9 ETFB STIP1 CXCL2 GABRB2 AIFM1 S100A10 MAP2 CP PECAM1 LHB EIF4E RAMP2 ADRA2A PLCG1 ABCC5 SLC22A7 CD40
GRIN1 LDHA FOSL2 CDC25A NOS1 S100A8 PTK2B EZR GABRA2 GOT2 ITGB1 CAMK4 TRPV1 EPHX2 BBC3 GSTO1 CYBB COMT S100B CDKN2C CX3CL1 PDYN HMGCR GCLM CCNB1
RBBP4 GSTT1 ACO2 NT5C1A DNMT1 CCN1 RRM2 TMEM97 NINJ1 PAICS ITGAM SERPINB2 PHB1 RB1 GRIA2 GRIK2 UNG BAG1 KIF3A PLEKHG1 INSIG1 TGFB2 GEM GRK2 PDE4B
NTRK2 TOP2A BAD TSC22D3 FOXO1 VIP SGK1 CRYAB GRIA3 IKBKB HRH1 GABRB3 NRP1 HRAS EIF2S1 PHLDA2 CHEK1 HSPE1 ATF4 FHL1 F2R EGR3 CASP4 CD44 DDIT4
SLC9A1 MMP3 FGFR2 BMP4 BRAF TAP1 NES FOLR1 SLC29A1 COL1A2 DPYSL3 CYC1 GRINA LOX SPARC EDNRA PPP3R1 ADCY7 RGS4 CCNF CD74 SELP ACTA2 TKT PPBP
CASP2 MYL9 HBEGF EIF2A MICB TMCC3 SYK PDGFB CCNA2 NME1 GRIA1 TACR1 PRKCG HSPB6 PLCB1 HERPUD1 CACNA2D1 PKM CA2 ADRB3 CAPN2 MTOR ABCA1 DCT AMFR
ADRA1A RHOA PTK2 THBS1 KCNJ2 CDK5 GPNMB STAT5B TXN KRT18 ADM ANO3 GDNF SLCO4C1 KCNQ1 SCT SRC TGFA ZNF552 DUSP6 CALM1 NBN FABP1 DPYSL2 BIRC2
PKLR EEF1A1 PER2 EIF4A2 ID1 DCXR HMBS

Set: Atrioventricular Block
A heart conduction disease that is characterized by the impairment of the conduction between the atria and ventricles of the heart. (Human Disease Ontology, DOID_0050820)
Link: http://ctdbase.org/detail.go?type=disease&acc=MESH:D054537
